microRNA set: positive regulation of peptidyl-tyrosine autophosphorylation (GO:1900086)
Species: Mus musculus
Database: miEAA, GO Annotations indirect mature

microRNAs (24):
mmu-miR-146a-5p, mmu-miR-93-5p, mmu-miR-106a-5p, mmu-miR-15a-5p, mmu-miR-150-5p, mmu-miR-5101, mmu-miR-124-3p, mmu-miR-149-5p, mmu-miR-499-5p, mmu-miR-34b-5p, mmu-miR-126a-3p, mmu-miR-329-3p, mmu-miR-381-3p, mmu-miR-340-5p, mmu-miR-29b-3p, mmu-miR-466i-3p, mmu-miR-20a-5p, mmu-miR-466f-3p, mmu-miR-539-3p, mmu-miR-20b-5p, mmu-miR-16-5p, mmu-miR-17-5p, mmu-miR-17-3p, mmu-miR-362-3p
